# prostate cancer (part 1 of 2)

Organism: Rattus norvegicus
Source: Rat Genome Database disease ontology annotations
Further genes annotated only to more specific terms: 656
Evidence codes: IDA direct assay; IEP expression pattern; IMP mutant phenotype; ISO sequence orthology; ISS sequence or structural similarity

A male reproductive organ cancer that is located in the prostate.

Genes annotated directly (626):
- Abca3: ISO from ClinVar; ISO from ClinVar PMID:23265383
- Abcc4: ISO from ClinVar; ISO from ClinVar PMID:23265383
- Abcc6: ISO from ClinVar PMID:10954200
- Abce1: ISO from ClinVar; ISO from ClinVar PMID:23265383
- Abcf3: ISO from ClinVar; ISO from ClinVar PMID:23265383
- Abcg4: ISO from ClinVar; ISO from ClinVar PMID:23265383
- Acp3: ISO PMID:16024648; ISS from MouseDO | disease progression, ISO PMID:17991541
- Acrv1: ISO from ClinVar PMID:23265383
- Acsl3: disease progression, ISO PMID:27270436 | treatment, ISO PMID:27270436
- Adamts3: ISO from ClinVar; ISO from ClinVar PMID:23265383
- Adat1: ISO from ClinVar; ISO from ClinVar PMID:23265383
- Adrm1: ISO from ClinVar; ISO from ClinVar PMID:23265383
- Adsl: severity, ISO PMID:3690833
- Afp: ISO PMID:17932343
- Agap2: ISO PMID:19176382
- Agbl4: ISO from ClinVar PMID:23265383
- Ager: ISO PMID:15666359
- Agpat2 (1-acylglycerol-3-phosphate O-acyltransferase 2): ISO from ClinVar; ISO from ClinVar PMID:23265383
- Aifm1 (apoptosis inducing factor, mitochondria associated 1): ISO from ClinVar PMID:23265383
- Akap1: ISO from ClinVar; ISO from ClinVar PMID:23265383
- Akr1c3: ISO from ClinVar; ISO from ClinVar PMID:23265383 | disease progression, ISO PMID:24571686
- Akt1: severity, ISO PMID:21430300
- Akt2 (AKT serine/threonine kinase 2): ISO PMID:22815832
- Akt3: severity, ISO PMID:22546513
- Aldh5a1: ISO from ClinVar; ISO from ClinVar PMID:23265383
- Alox12: disease progression, ISO PMID:7624992
- Amd1 (adenosylmethionine decarboxylase 1): ISO PMID:30397274
- Ang: ISO PMID:11948474; ISO PMID:19276260
- Ano9: ISO from ClinVar; ISO from ClinVar PMID:23265383
- Anxa7: ISO PMID:17708571
- Ap3b1: ISO from ClinVar PMID:23265383; ISO from ClinVar PMID:28492532
- Apc: ISS from MouseDO | disease progression, ISO PMID:16322291
- Ar: ISO from ClinVar PMID:10571951; ISO PMID:12394768; ISO PMID:18158066 | treatment, IDA PMID:17049844; ISO PMID:17049844
- Arap3 (ArfGAP with RhoGAP domain, ankyrin repeat and PH domain 3): ISO from ClinVar; ISO from ClinVar PMID:23265383
- Arhgap20 (Rho GTPase activating protein 20): ISO from ClinVar; ISO from ClinVar PMID:23265383
- Arhgef15 (Rho guanine nucleotide exchange factor 15): ISO from ClinVar PMID:23265383; ISO from ClinVar PMID:28492532
- Arhgef25: ISO from ClinVar; ISO from ClinVar PMID:23265383
- Armc12: ISO from ClinVar; ISO from ClinVar PMID:23265383
- Arpp21: ISO from ClinVar; ISO from ClinVar PMID:23265383
- Asic2: ISO from ClinVar; ISO from ClinVar PMID:23265383
- Asprv1: ISO from ClinVar; ISO from ClinVar PMID:23265383
- Atf3: disease progression, ISO PMID:26522727 | treatment, ISO PMID:26944919
- Atg13: ISO from ClinVar; ISO from ClinVar PMID:23265383
- Atm: ISO from ClinVar PMID:10397742
- Atp1a1: ISO from ClinVar; ISO from ClinVar PMID:23265383
- Atp2b4: ISO from ClinVar; ISO from ClinVar PMID:23265383
- Atp6v0a1: ISO from ClinVar; ISO from ClinVar PMID:23265383
- Azgp1: ISO PMID:11309332
- B3galt1: ISO from ClinVar PMID:23265383
- Babam2: ISO from ClinVar; ISO from ClinVar PMID:23265383
- Bag1: ISO PMID:17503439
- Bax: ISO PMID:17575222; ISO PMID:18444130
- Bcl2: ISO PMID:16984224; ISO PMID:18084610 | disease progression, ISO PMID:17850375
- Bend5: ISO from ClinVar PMID:23265383
- Bglap: ISO PMID:12565780
- Bicral: ISO from ClinVar; ISO from ClinVar PMID:23265383
- Bik: ISO PMID:14633680
- Birc5 (baculoviral IAP repeat-containing 5): ISO PMID:17804712 | severity, ISO PMID:18336887
- Bltp2: ISO from ClinVar; ISO from ClinVar PMID:23265383
- Bmp2: disease progression, ISO PMID:15042598 | susceptibility, ISO PMID:17656261
- Bmp6: ISO PMID:18072288
- Bmp7 (bone morphogenetic protein 7): ISO PMID:15861517 | susceptibility, ISO PMID:17656261
- Bnip5: ISO from ClinVar; ISO from ClinVar PMID:23265383
- Brca1 (BRCA1, DNA repair associated): ISO PMID:17384678 | severity, ISO PMID:18182994
- Brca2: IEP PMID:16273225; ISO from OMIM; ISO from ClinVar PMID:10874312; 1 more | disease progression, ISO PMID:18182994
- Brf2: ISO from ClinVar PMID:23265383; ISO from ClinVar PMID:25741868
- Btbd16: ISO from ClinVar; ISO from ClinVar PMID:23265383
- C3ar1: ISO from ClinVar; ISO from ClinVar PMID:23265383
- C5: ISO from ClinVar; ISO from ClinVar PMID:23265383
- Cabin1: ISO from ClinVar; ISO from ClinVar PMID:23265383
- Cacna1d: ISO from ClinVar; ISO from ClinVar PMID:23265383
- Cadm1: ISO PMID:12079507
- Cadm3: ISO from ClinVar; ISO from ClinVar PMID:23265383
- Cadps: ISO from ClinVar; ISO from ClinVar PMID:23265383
- Camk2n1: ISO PMID:25003983 | disease progression, ISO PMID:31762801
- Cand1: ISO from ClinVar; ISO from ClinVar PMID:23265383
- Capn6: ISO from ClinVar; ISO from ClinVar PMID:23265383
- Cask: ISO from ClinVar PMID:23265383
- Casp1: ISO PMID:11221855
- Casp3: ISO PMID:18253123
- Casr: ISO from ClinVar PMID:28492532
- Cav1: ISO PMID:11170154; ISO PMID:14506154 | disease progression, ISO PMID:15948133
- Cbx1: ISO PMID:18436254
- Cbx3: ISO PMID:18436254
- Cbx5: ISO PMID:18436254
- Cbx7: ISO from ClinVar; ISO from ClinVar PMID:23265383
- Cby1: ISO from ClinVar; ISO from ClinVar PMID:23265383
- Ccdc171 (coiled-coil domain containing 171): ISO from ClinVar; ISO from ClinVar PMID:23265383
- Ccna1 (cyclin A1): disease progression, ISO PMID:18612129
- Ccnb1: ISO PMID:18006855
- Ccnd1: IMP PMID:17908994
- Ccnd2: ISO PMID:17016690 | disease progression, ISO PMID:16322291
- Ccnd3 (cyclin D3): disease progression, ISO PMID:18317945
- Cd244: ISO from ClinVar; ISO from ClinVar PMID:23265383
- Cd2ap (CD2-associated protein): ISO from ClinVar PMID:28492532
- Cd44: disease progression, ISO PMID:17998819
- Cd55: ISO PMID:16533428; ISO PMID:18288643
- Cd82: disease progression, ISO PMID:12497033
- Cdc25a: ISO PMID:18974148
- Cdc25b: ISO PMID:12569365
- Cdc25c: ISO PMID:12896904; ISO PMID:16000564; ISO PMID:16140946; 1 more
- Cdh1: ISO from ClinVar PMID:11747475; ISO PMID:18183597 | disease progression, ISO PMID:18056176 | susceptibility, ISO PMID:17656222
- Cdh13 (cadherin 13): disease progression, ISO PMID:18387661
- Cdh3: ISO from ClinVar PMID:23265383; ISO from ClinVar PMID:28492532
- Cdk13: ISO PMID:33390186
- Cdk2: ISO PMID:16648554
- Cdk4: ISO PMID:16648554
- Cdkn1a: ISO PMID:18237448
- Cdkn2a: ISO PMID:16483154 | disease progression, ISO PMID:16799475
- Cdkn2aip: ISO from ClinVar; ISO from ClinVar PMID:23265383
- Cdkn2b: disease progression, ISO PMID:16799475
- Cers3: ISO from ClinVar; ISO from ClinVar PMID:23265383
- Cfap43: ISO from ClinVar; ISO from ClinVar PMID:23265383
- Cfap65: ISO from ClinVar; ISO from ClinVar PMID:23265383
- Chac1: ISO from ClinVar; ISO from ClinVar PMID:23265383
- Chaf1b: ISO from ClinVar; ISO from ClinVar PMID:23265383 | disease progression, ISO PMID:19309489
- Chd1: ISO PMID:22179824
- Chek1 (checkpoint kinase 1): ISO from ClinVar PMID:23265383
- Chek2: ISO from OMIM; ISO from ClinVar PMID:10617473; ISO PMID:12533788; 1 more | susceptibility, ISO PMID:17085682
- Chga: susceptibility, ISO PMID:20663522
- Chgb: ISO from ClinVar; ISO from ClinVar PMID:23265383
- Chuk: ISO PMID:26435478
- Ckap5: ISO from ClinVar; ISO from ClinVar PMID:23265383
- Clptm1l: ISO from ClinVar; ISO from ClinVar PMID:23265383
- Cntfr: ISO from ClinVar; ISO from ClinVar PMID:23265383
- Cog1: ISO from ClinVar; ISO from ClinVar PMID:23265383
- Col1a1: ISO from ClinVar PMID:17206620
- Col5a1: ISO from ClinVar; ISO from ClinVar PMID:23265383
- Comt: disease progression, ISO PMID:16126332 | susceptibility, ISO PMID:16492910
- Cops6: ISO from ClinVar; ISO from ClinVar PMID:23265383
- Corin: ISO from ClinVar; ISO from ClinVar PMID:23265383
- Cpa6: ISO from ClinVar PMID:23265383
- Cpsf7: ISO from ClinVar; ISO from ClinVar PMID:23265383
- Crtc3 (CREB regulated transcription coactivator 3): ISO from ClinVar PMID:23265383
- Crx: ISO from ClinVar; ISO from ClinVar PMID:23265383
- Csmd2: ISO from ClinVar; ISO from ClinVar PMID:23265383
- Ctnna1: disease progression, ISO PMID:16334164; ISO PMID:17639504
- Ctnnb1: ISO from ClinVar PMID:23265383; ISO PMID:27067790; ISS from MouseDO
- Ctse: ISO from ClinVar; ISO from ClinVar PMID:23265383
- Cxcl12: ameliorates, ISO PMID:30537000
- Cxcr4: ameliorates, ISO PMID:30537000
- Cyp17a1 (cytochrome P450, family 17, subfamily a, polypeptide 1): ISO PMID:18645193
- Cyp1a1: ISO PMID:12949934
- Cysltr1: ISO from ClinVar; ISO from ClinVar PMID:23265383
- Dab2ip: treatment, ISO PMID:25015118
- Daxx: disease progression, ISO PMID:23642739
- Dchs2: ISO from ClinVar; ISO from ClinVar PMID:23265383
- Deaf1: ISO from ClinVar PMID:23265383; ISO from ClinVar PMID:28492532
- Dgat2l6: ISO from ClinVar; ISO from ClinVar PMID:23265383
- Dhx29: ISO from ClinVar PMID:23265383
- Dicer1: ISO from ClinVar PMID:25741868
- Dis3l: ISO from ClinVar; ISO from ClinVar PMID:23265383
- Dlat: ISO from ClinVar; ISO from ClinVar PMID:23265383
- Dll1: ISO from ClinVar; ISO from ClinVar PMID:23265383
- Dnah3: ISO from ClinVar; ISO from ClinVar PMID:23265383
- Dnah8: ISO from ClinVar; ISO from ClinVar PMID:23265383
- Dnah9: ISO from ClinVar; ISO from ClinVar PMID:23265383
- Dnajc6: ISO from ClinVar PMID:22563501
- Dnmt1 (DNA methyltransferase 1): disease progression, ISO PMID:24038143
- Dph7 (diphthamide biosynthesis 7): ISO from ClinVar; ISO from ClinVar PMID:23265383
- Dppa4: ISO from ClinVar; ISO from ClinVar PMID:23265383
- Dpyd: ISO from ClinVar; ISO from ClinVar PMID:23265383
- Dscaml1: ISO from ClinVar; ISO from ClinVar PMID:23265383
- Dusp1: disease progression, ISO PMID:9010448
- Dym: ISO from ClinVar; ISO from ClinVar PMID:23265383
- E2f3 (E2F transcription factor 3): ISO PMID:17701752; ISO PMID:25017995 | disease progression, ISO PMID:15184867
- E2f5: ISO PMID:33390186
- Eaf2: ISO PMID:12907652
- Eef2: ISO PMID:24589652
- Efcab6: ISO from ClinVar; ISO from ClinVar PMID:23265383
- Egfr: ISO PMID:18467313
- Eif3h: ISO PMID:10362802 | disease progression, ISO PMID:11733359
- Eif4g3: ISO from ClinVar; ISO from ClinVar PMID:23265383
- Eng: severity, ISO PMID:23262399
- Eno2: ISO PMID:15239127
- Enox1: ISO from ClinVar; ISO from ClinVar PMID:23265383
- Enpp7: ISO from ClinVar; ISO from ClinVar PMID:23265383
- Entpd3: ISO from ClinVar PMID:23265383
- Entrep1: ISO from ClinVar; ISO from ClinVar PMID:23265383
- Ep300: disease progression, ISO PMID:14633682
- Ephb1 (Eph receptor B1): susceptibility, ISO PMID:21603658
- Erbb2: ISO from ClinVar; ISO PMID:16771730; ISO from ClinVar PMID:23265383
- Erbb3: ISO from ClinVar; ISO from ClinVar PMID:23265383 | disease progression, ISO PMID:17532856
- Erbb4: ISO PMID:17922460
- Erbin: ISO from ClinVar; ISO from ClinVar PMID:23265383
- Ercc2: susceptibility, ISO PMID:17695467; ISO PMID:24649009
- Esr1: disease progression, ISO PMID:17908481 | severity, ISO PMID:17922863 | susceptibility, ISO PMID:18006911
- Esr2: susceptibility, ISO PMID:17932344
- Exoc2: ISO from ClinVar PMID:23265383
- Eya1: ISO from ClinVar; ISO from ClinVar PMID:23265383
- Ezh2: severity, ISO PMID:17134822
- F2: ISO from ClinVar; ISO from ClinVar PMID:23265383
- F5: ISO from ClinVar; ISO from ClinVar PMID:23265383
- Fabp5: ISO PMID:16489065
- Fam13c: ISO from ClinVar; ISO from ClinVar PMID:23265383
- Fas: disease progression, ISO PMID:17667965 | severity, ISO PMID:18237448
- Faxc: ISO from ClinVar; ISO from ClinVar PMID:23265383
- Fbh1: ISO from ClinVar; ISO from ClinVar PMID:23265383
- Fbn2: ISO from ClinVar; ISO from ClinVar PMID:23265383
- Fgd1: ISO PMID:19141649
- Fgd2: ISO from ClinVar; ISO from ClinVar PMID:23265383
- Fgf7: ISO PMID:9285567
- Fgfr1: disease progression, ISO PMID:24027026
- Fgfr2 (fibroblast growth factor receptor 2): IDA PMID:9537256; ISO PMID:9285567 | disease progression, ISO PMID:12111699
- Fgfr4: disease progression, ISO PMID:15448004
- Fhit: ISO PMID:11839671; ISO PMID:15705877; ISO PMID:17548701
- Flt3: ISO PMID:14977818
- Foxo1: disease progression, ISO PMID:18336616
- Foxo3: ISO PMID:18336616
- Fpr1: ISO from ClinVar; ISO from ClinVar PMID:23265383
- Frem2: ISO from ClinVar; ISO from ClinVar PMID:23265383
- Gabrb2: ISO from ClinVar PMID:23265383
- Gabrg1: ISO from ClinVar; ISO from ClinVar PMID:23265383
- Gapdhs: ISO from ClinVar PMID:23265383
- Gdf10: ISO from ClinVar; ISO from ClinVar PMID:23265383
- Gen1: ISO from ClinVar PMID:25741868
- Gfra3: ISO from ClinVar; ISO from ClinVar PMID:23265383
- Gli1: ISO from ClinVar; ISO from ClinVar PMID:23265383
- Gngt1: ISO from ClinVar; ISO from ClinVar PMID:23265383
- Gnpat: ISO from ClinVar; ISO from ClinVar PMID:23265383
- Golm1: ISO PMID:29181846
- Gphn: ISO from ClinVar PMID:23265383
- Gpr26 (G protein-coupled receptor 26): ISO from ClinVar; ISO from ClinVar PMID:23265383
- Gpr55: ISO from ClinVar; ISO from ClinVar PMID:23265383
- Gpr82: ISO from ClinVar PMID:23265383
- Grb2 (growth factor receptor bound protein 2): disease progression, ISO PMID:28930697 | treatment, ISO PMID:17372910
- Grin1: ISO from ClinVar; ISO from ClinVar PMID:23265383
- Grm8: ISO from ClinVar; ISO from ClinVar PMID:23265383
- Grp: ISO PMID:30146822
- Grwd1: ISO from ClinVar; ISO from ClinVar PMID:23265383
- Gstm1: ISO PMID:12949934
- Gstp1: ISO PMID:9111193 | susceptibility, ISO PMID:17067754
- Gstt1: susceptibility, ISO PMID:17572208
- Gusb: ISO from ClinVar; ISO from ClinVar PMID:23265383
- Hebp2: ISO from ClinVar; ISO from ClinVar PMID:23265383
- Hhipl1: ISO from ClinVar; ISO from ClinVar PMID:23265383
- Hif1a: ISO PMID:19106642; ISO from ClinVar PMID:23265383
- Hipk4: ISO from ClinVar; ISO from ClinVar PMID:23265383
- Hira: ISO from ClinVar; ISO from ClinVar PMID:23265383
- Hlf: ISO from ClinVar; ISO from ClinVar PMID:23265383
- Hmcn1: ISO from ClinVar; ISO from ClinVar PMID:23265383
- Hnrnpk: ISO PMID:19401687
- Hoxb13: ISO PMID:15583692; ISO from ClinVar PMID:17576681
- Hps3: ISO from ClinVar; ISO from ClinVar PMID:23265383
- Htr2c: ISO from ClinVar; ISO from ClinVar PMID:23265383
- Htr5a: ISO from ClinVar PMID:23265383
- Htra2: ISO PMID:17207090
- Ibtk: ISO from ClinVar; ISO from ClinVar PMID:23265383
- Icam1: ISO PMID:19536890
- Ifih1: ISO from ClinVar; ISO from ClinVar PMID:23265383
- Ift43: ISO from ClinVar; ISO from ClinVar PMID:23265383
- Igf1r: disease progression, ISO PMID:28972962
- Igf2r: ISO from ClinVar; ISO from ClinVar PMID:23265383
- Igfbp3 (insulin-like growth factor binding protein 3): ISO PMID:17724372 | severity, ISO PMID:17668637
- Ikbkb: ISO PMID:26435478
- Il16: ISO PMID:18264096
- Il33 (interleukin 33): ISO from ClinVar; ISO from ClinVar PMID:23265383
- Ilk: disease progression, ISO PMID:15704679; ISO PMID:18336616
- Impg2 (interphotoreceptor matrix proteoglycan 2): ISO from ClinVar PMID:23265383; ISO from ClinVar PMID:25741868
- Ing4: ISO from ClinVar; ISO from ClinVar PMID:23265383
- Inha: ISO PMID:9506758
- Inmt: ISO from ClinVar PMID:23265383
- Ins2: disease progression, ISO PMID:27599544
- Ints3: ISO from ClinVar; ISO from ClinVar PMID:23265383
- Ints8: ISO from ClinVar; ISO from ClinVar PMID:23265383
- Irgq: ISO from ClinVar; ISO from ClinVar PMID:23265383
- Itgad: ISO from ClinVar; ISO from ClinVar PMID:23265383
- Itgb6: ISO from ClinVar; ISO from ClinVar PMID:23265383
- Itih5: ISO from ClinVar; ISO from ClinVar PMID:23265383
- Itpripl1: ISO from ClinVar; ISO from ClinVar PMID:23265383
- Jak1: severity, ISO PMID:29121062
- Jup: ISO PMID:15781623 | severity, ISO PMID:10206308
- Kat7: ISO from ClinVar; ISO from ClinVar PMID:23265383
- Katnal2: ISO from ClinVar PMID:23265383
- Kcnf1: ISO from ClinVar; ISO from ClinVar PMID:23265383
- Kcnj1: ISO from ClinVar; ISO from ClinVar PMID:23265383
- Kcnj4: ISO from ClinVar; ISO from ClinVar PMID:23265383
- Kcnn3: ISO from ClinVar; ISO from ClinVar PMID:23265383
- Kcnq3: ISO from ClinVar; ISO from ClinVar PMID:23265383
- Kcnq5: ISO from ClinVar PMID:23265383; ISO from ClinVar PMID:28492532
- Kdm3a: ISO PMID:20127736; ISO PMID:22120715
- Kdm4a: ISO PMID:22120715
- Kdm4b: ISO PMID:22120715
- Kdm4c: severity, ISO PMID:20127736
- Kdm5a: ISO PMID:24200674
- Kdm5b: severity, ISO PMID:18048344
- Kdm6a: ISO from ClinVar; ISO from ClinVar PMID:23265383
- Kdr: ISO from ClinVar; ISO from ClinVar PMID:23265383
- Kiaa1755: ISO from ClinVar; ISO from ClinVar PMID:23265383
- Kif12: ISO from ClinVar; ISO from ClinVar PMID:23265383
- Kif16b: ISO from ClinVar; ISO from ClinVar PMID:23265383
- Kif5a: ISO from ClinVar PMID:23265383; ISO PMID:23265383; ISO from ClinVar PMID:28492532
- Kir3dl1: ISO from ClinVar; ISO from ClinVar PMID:19066229
- Klf6: ISO from OMIM; ISO PMID:11752579
- Klhl20: ISO from ClinVar; ISO from ClinVar PMID:23265383
- Klk10: susceptibility, ISO PMID:11920956
- Klk13 (kallikrein related-peptidase 13): ISO PMID:12970725
- Klk4: ISO PMID:12370833; ISO PMID:17545602
- Klk6 (kallikrein related-peptidase 6): ISO PMID:12970725
- Kmt2a: ISO PMID:24200674
- Kmt2b: ISO PMID:24200674
- Kmt2c: ISO PMID:24200674
- Kmt2d: ISO PMID:24200674
- Kmt2e: ISO PMID:24200674
- Kmt5a (lysine methyltransferase 5A): ISO from ClinVar; ISO from ClinVar PMID:23265383
- Krt1: ISO from ClinVar; ISO from ClinVar PMID:23265383
- Krt33a: ISO from ClinVar; ISO from ClinVar PMID:23265383
- Krt9 (keratin 9): ISO from ClinVar; ISO from ClinVar PMID:23265383
- Lama5: ISO from ClinVar; ISO from ClinVar PMID:23265383
- Larp1b: ISO from ClinVar; ISO from ClinVar PMID:23265383
- Lef1 (lymphoid enhancer binding factor 1): ISO PMID:27067790
- Lig4: treatment, ISO PMID:16638864
- Lman1l: ISO from ClinVar; ISO from ClinVar PMID:23265383
- Lonp2: ISO from ClinVar; ISO from ClinVar PMID:23265383
- Lrp1b (LDL receptor related protein 1B): ISO from ClinVar; ISO from ClinVar PMID:23265383
- Lrp6: ISO from ClinVar; ISO from ClinVar PMID:23265383
- Lrpap1: ISO from ClinVar; ISO from ClinVar PMID:23265383
- Lrrc37a: ISO from ClinVar; ISO from ClinVar PMID:23265383
- Lztr1: ISO from ClinVar PMID:24362817
- Macf1: ISO from ClinVar; ISO from ClinVar PMID:23265383
- Mad1l1: ISO from OMIM
- Magi2: ISO from ClinVar; ISO from ClinVar PMID:23265383
- Mamdc2: ISO from ClinVar; ISO from ClinVar PMID:23265383

Identifier: DOID:10283
Synonyms: cancer of prostate; cancer of the prostate; malignant tumor of prostate; malignant tumor of the prostate; prostate cancers; prostatic cancer
Parent terms: is a male reproductive organ cancer; is a Prostatic Neoplasms
Child terms with annotated genes: prostate carcinoma (146); prostate malignant phyllodes tumor (1); Prostate Cancer, Somatic (5); Prostate Cancer/Brain Cancer Susceptibility (1); Familial Prostate Cancer (619)
